# carboxypeptidase activity

Organism: Aspergillus nidulans FGSC A4
Source: Gene Ontology annotations
Aspect: molecular function
Evidence codes: IBA biological aspect of ancestor; IDA direct assay

Catalysis of the hydrolysis of a single C-terminal amino acid residue from a polypeptide chain.

Genes annotated directly (1):
- cpyA: enables, IDA PMID:11440134

Genes annotated directly: enables, IBA (4):
ANIA_04018, ANIA_04925, ANIA_10986, cps1

Further genes annotated to more specific terms (6):
- ANIA_01426 (S10 family peptidase)
- ANIA_07121 (M14 family metallopeptidase)
- ANIA_08067 (uncharacterized protein)
- cp1 (putative carboxypeptidase S1)
- kex1
- sxa2 (putative pheromone processing carboxypeptidase (Sxa2))

Identifier: GO:0004180
Parent terms: is a exopeptidase activity
Child terms with annotated genes: metallocarboxypeptidase activity (3); serine-type carboxypeptidase activity (5); cysteine-type carboxypeptidase activity (1)
